Organism: Homo sapiens
Source: ChEA3 tissue library, colon
Content: genes co-expressed with the factor in samples of this tissue

Co-expressed genes (300):
CDK5R1, CSPG5, CELSR3, ZBTB12, RTN4R, ANKRD13B, PSD2, CCT4, MCM2, RSL1D1, ERCC6L, IRX5, HSF2, CTD-2008P7.6, APC2, PLXNA1, CBX2, HSPA4, RAE1, AURKA, SOCS7, RPS7, CBARP, EPOP, NONO,
HNRNPA1, POLR2C, GPI, HOXC6, DBIL5P, CBX8, SPTBN2, COL26A1, TOMM20, RPS19, SLC3A2, QSOX2, DEPDC1B, XPO1, SNRPB, YWHAG, EIF4H, NXPH1, KDM1A, ULBP3, OTP, CDC25A, RACGAP1, PLD6, PFKM,
MSH2, FOXD4L1, NCAPD2, KPNA2, PPAT, TPX2, FAM53A, ADGRB2, KYAT1, SSB, CAMSAP1, PSMB7, IPO7, MPP3, RPS2, FUT5, ASPNAT, CADM4, NKRF, STIP1, AHCY, CASKIN1, ZBTB46, RRP1B, CERS1,
DLX1, MEX3A, DCT, IRX3, YWHAQ, METAP2, ATP6V1E2, CACHD1, LDHB, PHGDH, TCF3, STMN1, RAD23B, CCT6A, RFWD3, UBFD1, TMEM81, HMGXB3, NEMP1, KLHL15, NTN3, DBX1, ZNF48, PRX, UBQLN1,
CAD, ELFN1, GINS1, IPO5, UNC5A, HOXC13, DBF4, TEAD4, CHRNA4, SCML2, ASIC1, ABCE1, ZFP1, SLIT1, BTG3, PAX9, CCT2, ZNF286A, IRX2, XPO5, ALOXE3, SMIM45, INTS2, GPR179, NT5DC2,
PCDHA8, DLGAP5, MATCAP2, SEPTIN3, GDF1, GUCY2D, RRM1, ATP1A3, TRAP1, AEN, UBXN7, PTK7, ERH, EEF2, RP11-113K21.3, FAM222A, E2F1, CACNA1B, SF3B3, UBE2O, RUMY4, ENO2, H2AZ1, DHX9, RPL6,
BSN, NUP160, RPSA, PDRG1, NCBP2, GTF2IRD1, HIC2, GTSE1, LLGL1, JADE3, TEX10, MINAR1, PSPH, FOXD4, ERCC3, PATZ1, CNTF, NUP93, PIP5K1A, ZMYND19, CENPH, IFITM10, WDCP, CDCA8, CDCA4,
GNPDA1, JPH3, MEX3B, CDCA5, FAM168B, HOXB1, NAP1L1, CCNB1IP1, BLMH, EZH2, BIRC5, DNAJC2, PARP1, CCT7, SPINDOC, DNMT3B, SET, NUSAP1, SHMT2, ATP5MF-PTCD1, TOMM34, PIP4K2B, NPM1, CCDC138, NMB,
PRDM12, MEX3D, ENO1, MRGBP, LRRC8E, PHKA1, HSP90AB1, AJUBA, PODXL2, HMGB3, NUP98, CELSR2, MAPRE1, ZNF263, EIF2S1, CDCA2, TUBB, TRIM28, LA16C-60G3.6, POLD1, NCAPG2, WDR5, CKAP5, TNPO2, FBLL1,
DUSP14, RCC1, PTDSS2, TMEFF1, RP11-723O4.6, PALS2, TGM1, CSNK2A2, RPS3, FAM171A2, BUB1B, ENTR1, UBE2SP2, CCNT1, TIGD3, DVL2, TMEM38B, GAPDH, NUDT21, BOD1, SENP3-EIF4A1, USP39, NELFA, PRPF4, DHX37,
ZSCAN21, CENPO, DBR1, DLL3, CTD-3138B18.4, BMP7, FBL, RRN3, NUFIP1, INCENP, ZNF280C, STK35, UHRF1, RAN, COPRS, MAP3K9, SPATA31H1, FRAS1, GTF3C4, MYT1, ARHGAP19, TOP1MT, TAF4B, TUBB3, ANLN,
SEPHS1, CBFB, PSMD11, RP11-723O4.3, DBX2, DDX21, CDK4, SLC7A5P1, PFN2, NYAP1, CENPA, AGBL5, YTHDF1, ARHGAP11A, GLO1, CDC25C, RAD54L, GMPS, MAD2L1, CDK1, SLBP, PKM, EEF1G, PPL, SAPCD2

Transcription factor: LHX3 (LIM homeobox 3)
